Disease: euthyroid sick syndrome
Species: Rattus norvegicus
Database: Alliance of Genome Resources disease annotations
Description: Conditions of abnormal THYROID HORMONES release in patients with apparently normal THYROID GLAND during severe systemic illness, physical TRAUMA, and psychiatric disturbances. It can be caused by the loss of endogenous hypothalamic input or by exogenous drug effects. The most common abnormality results in low T3 THYROID HORMONE with progressive decrease in THYROXINE; (T4) and TSH. Elevated T4 with normal T3 may be seen in diseases in which THYROXINE-BINDING GLOBULIN synthesis and release are increased.
Identifier: DOID:2856
Synonyms: euthyroid sick syndromes; High T4 Syndrome; High T4 Syndromes; Low T3 and Low T4 Syndrome; Low T3 High T4 Syndrome; Low T3 Low T4 Syndrome
Parent terms: is a syndrome; is a thyroid gland disease
Evidence codes: IEP expression pattern

Associated genes (1):
- Atp2a2 (ATPase sarcoplasmic/endoplasmic reticulum Ca2+ transporting 2): marker, IEP PMID:27737323
